Prenatal movement abnormality
Homo sapiens, Human Phenotype Ontology gene annotations

An abnormality of fetal movement.

Identifier: HP:0001557
Synonyms: Abnormal intrauterine movements
Parent terms: is a Abnormal fetal physiology
Child terms with annotated genes: Decreased fetal movement (252); Increased fetal movement (2)

Genes with this phenotype in their diseases (12):
- ALDH7A1 (aldehyde dehydrogenase 7 family member A1): pyridoxine-dependent epilepsy caused by ALDH7A1 mutant (OMIM:266100, 3/4); Pyridoxine-dependent-developmental and epileptic encephalopathy (ORPHA:3006, frequent)
- BRD4 (bromodomain containing 4): Cornelia de Lange syndrome (ORPHA:199, occasional)
- HDAC8 (histone deacetylase 8): Cornelia de Lange syndrome (ORPHA:199, occasional)
- HSPG2 (heparan sulfate proteoglycan 2): Schwartz-Jampel syndrome (ORPHA:800, occasional)
- MAU2 (MAU2 sister chromatid cohesion factor): Cornelia de Lange syndrome (ORPHA:199, occasional)
- MYH3 (myosin heavy chain 3): Freeman-Sheldon syndrome (ORPHA:2053, frequent)
- NALCN (sodium leak channel, non-selective): Freeman-Sheldon syndrome (ORPHA:2053, frequent)
- NIPBL (NIPBL cohesin loading factor): Cornelia de Lange syndrome (ORPHA:199, occasional)
- PLPBP (pyridoxal phosphate binding protein): Pyridoxine-dependent-developmental and epileptic encephalopathy (ORPHA:3006, frequent)
- RAD21 (RAD21 cohesin complex component): Cornelia de Lange syndrome (ORPHA:199, occasional)
- SMC1A (structural maintenance of chromosomes 1A): Cornelia de Lange syndrome (ORPHA:199, occasional)
- SMC3 (structural maintenance of chromosomes 3): Cornelia de Lange syndrome (ORPHA:199, occasional)

Further genes annotated to more specific terms (253):
AARS1, ACTA1, ACTL6B, ADCY6, ADGRG6, ALG14, ALG8, ALG9, ANKRD11, AP3B2, ASCC1, ASCL1, ASNS, ATP1A2, ATP1A3, ATP6V1A, B3GLCT, BICD2, BIN1, CACNA1A, CACNA1B, CACNA2D1, CAMKMT, CCDC174, CCDC47,
CDC42BPB, CDK19, CELF2, CHRNA1, CHRND, CHRNE, CHRNG, CHUK, CLPB, CLTC, CNKSR2, CNTN1, CNTNAP1, COL12A1, COL1A1, COL1A2, COL25A1, COL6A1, COL6A2, COL6A3, COX15, CPLX1, CPSF3, CRELD1, CRPPA,
CTBP1, CYFIP2, DALRD3, DEPDC5, DHCR7, DHDDS, DMPK, DNA2, DNM1, DNM1L, DNM2, DOCK6, DOK7, DPAGT1, DPH5, DPYSL5, DST, EBF3, EEF1A2, EPG5, ERBB3, ERCC5, ERGIC1, EXOSC9, FBXO28,
FGF12, FGFR3, FGFRL1, FILIP1, FKBP14, FOXG1, FXR1, FZR1, GABBR2, GABRA2, GABRA5, GABRB2, GABRG2, GBA1, GBE1, GFPT1, GGPS1, GLDN, GLE1, GLRB, GMPPB, GNB2, GOSR2, GPKOW, GRIN2D,
H19, H4C3, HACD1, HCN1, HERC2, HIVEP2, IGF2, IGHMBP2, IL2RB, ITGA7, JKAMP, KBTBD13, KCNA2, KCNB1, KCNC2, KCNH5, KDM6B, KIF21A, KIF5C, KLHL40, KLHL41, LETM1, LGI4, LMNA, LMOD3,
MAGEL2, MAP3K20, MAP3K7, MDGA2, MEGF10, MKRN3, MKRN3-AS1, MPZ, MTM1, MTMR14, MUSK, MYCN, MYF6, MYL1, MYL2, MYMK, MYO9A, MYOD1, MYPN, MYT1L, NAA10, NAA20, NDN, NEB, NECAP1,
NEK9, NELFA, NEXMIF, NEXN, NFASC, NOTCH3, NPAP1, NSD1, NSD2, NTRK2, NUP188, NUP88, NUS1, OCA2, ODC1, PACS2, PARS2, PAX7, PEX19, PEX3, PGAP2, PHGDH, PHOX2B, PIGG, PIGS,
PLOD1, POLR2A, PPM1B, PPP3CA, PREPL, PRUNE1, PSAT1, PTRH2, PWAR1, PWRN1, RAI1, RAPSN, RET, RIPK4, RNU5B-1, RNU6ATAC, RYR1, SCN1A, SCN3A, SCN4A, SCN8A, SCYL2, SELENON, SHQ1, SLC13A5,
SLC16A2, SLC18A3, SLC1A2, SLC25A19, SLC25A26, SLC38A3, SLC3A1, SMN1, SNAP25, SNAPIN, SNHG14, SNORD115-1, SNORD116-1, SNRPN, SNUPN, SOX10, SRSF1, SYNE1, SYNGAP1, SYNJ1, SYT2, SZT2, TBCK, THOC2, TM2D3,
TMCO1, TNNC2, TOR1A, TPM2, TPM3, TRAIP, TRAK1, TRIP4, TRPV4, TSFM, TUBA1A, UBA1, UBA5, UFSP2, UNC13A, UNC45B, USP7, VAMP1, VIPAS39, VPS13B, VPS33B, WDR62, WHCR, WWOX, YWHAG,
ZBTB42, ZC4H2, ZMPSTE24
